sphingoid catabolic process
Homo sapiens, Gene Ontology annotations

The chemical reactions and pathways resulting in the breakdown of sphingoids, any of a class of compounds comprising sphinganine and its homologues and stereoisomers, and derivatives of these compounds.

Identifier: GO:0046521
Synonyms: sphingoid breakdown; sphingoid catabolism; sphingoid degradation
Parent terms: is a sphingolipid catabolic process; is a sphingoid metabolic process
Aspect: biological process
Evidence codes: NAS non-traceable author statement

Genes annotated directly (1):
- SPHK1 (sphingosine kinase 1): involved in, NAS PMID:10863092
